Gene set: GRK2
Species: Homo sapiens
Database: Harmonizome dataset Kinase Library Serine Threonine Kinome Atlas
Description: adrenergic, beta, receptor kinase 1. The product of this gene phosphorylates the beta-2-adrenergic receptor and appears to mediate agonist-specific desensitization observed at high agonist concentrations. This protein is an ubiquitous cytosolic enzyme that specifically phosphorylates the activated form of the beta-adrenergic and related G-protein-coupled receptors. Abnormal coupling of beta-adrenergic receptor to G protein is involved in the pathogenesis of the failing heart. [provided by RefSeq, Jul 2008] (NCBI Entrez Gene Database, 156)
Set type: kinase
Association: substrate-kinase associations from high-thorughput phosphoproteomics data
Measurement: protein phosphorylation by PSPA

Genes (100):
- RRP1B (ribosomal RNA processing 1B)
- TAOK3 (TAO kinase 3)
- PPP1R1B (protein phosphatase 1 regulatory inhibitor subunit 1B)
- PNMA2 (PNMA family member 2)
- ZEB2 (zinc finger E-box binding homeobox 2)
- IKBKB (inhibitor of nuclear factor kappa B kinase subunit beta)
- NPM3 (nucleophosmin/nucleoplasmin 3)
- VTN (vitronectin)
- RCOR1 (REST corepressor 1)
- EIF2B5 (eukaryotic translation initiation factor 2B subunit epsilon)
- MYBL2 (MYB proto-oncogene like 2)
- HP1BP3 (heterochromatin protein 1 binding protein 3)
- TUBB3 (tubulin beta 3 class III)
- SENP6 (SUMO specific peptidase 6)
- U2SURP (U2 snRNP associated SURP domain containing)
- LARP1 (La ribonucleoprotein 1, translational regulator)
- NES (nestin)
- MTRES1 (mitochondrial transcription rescue factor 1)
- TJP1 (tight junction protein 1)
- CTDP1 (CTD phosphatase 1)
- EIF4G2 (eukaryotic translation initiation factor 4 gamma 2)
- TACC1 (transforming acidic coiled-coil containing protein 1)
- STK3 (serine/threonine kinase 3)
- STK4 (serine/threonine kinase 4)
- CLNS1A (chloride nucleotide-sensitive channel 1A)
- NUCLEOLIN (nucleolin multifunctional protein)
- SLC9A5 (solute carrier family 9 member A5)
- PHLDB2 (pleckstrin homology like domain family B member 2)
- PGRMC2 (progesterone receptor membrane component 2)
- WBP11 (WW domain binding protein 11)
- BRMS1 (BRMS1 transcriptional repressor and anoikis regulator)
- STIMATE (STIM activating enhancer)
- MCM3 (minichromosome maintenance complex component 3)
- STRN4 (striatin 4)
- F5 (coagulation factor V)
- FAM13A (family with sequence similarity 13 member A)
- ARID4A (AT-rich interaction domain 4A)
- CCDC97 (coiled-coil domain containing 97)
- ANKHD1 (ankyrin repeat and KH domain containing 1)
- MIER1 (MIER1 transcriptional regulator)
- MLPH (melanophilin)
- NPHP1 (nephrocystin 1)
- CDC37L1 (cell division cycle 37 like 1, HSP90 cochaperone)
- WASHC2C (WASH complex subunit 2C)
- WASHC2A (WASH complex subunit 2A)
- CLGN (calmegin)
- SMARCA2 (SWI/SNF related BAF chromatin remodeling complex subunit ATPase 2)
- ARHGAP9 (Rho GTPase activating protein 9)
- POLR2M (RNA polymerase II subunit M)
- NOM1 (nucleolar protein with MIF4G domain 1)
- TCOF1 (treacle ribosome biogenesis factor 1)
- NUPR1 (nuclear protein 1, transcriptional regulator)
- WWC2 (WW and C2 domain containing 2)
- SNAPC5 (small nuclear RNA activating complex polypeptide 5)
- SLC6A15 (solute carrier family 6 member 15)
- GCOM1 (GCOM1, MYZAP-POLR2M combined locus)
- MYBBP1A (MYB binding protein 1a)
- HDAC1 (histone deacetylase 1)
- HDAC2 (histone deacetylase 2)
- SRCAP (Snf2 related CREBBP activator protein)
- PRDM4 (PR/SET domain 4)
- TYSND1 (trypsin like peroxisomal matrix peptidase 1)
- STIMATE-MUSTN1 (STIMATE-MUSTN1 readthrough)
- PCM1 (pericentriolar material 1)
- ZBTB7A (zinc finger and BTB domain containing 7A)
- PCNP (PEST proteolytic signal containing nuclear protein)
- PDCL (phosducin like)
- ENTR1 (endosome associated trafficking regulator 1)
- SCRIB (scribble planar cell polarity protein)
- TSR1 (TSR1 ribosome maturation factor)
- SLC4A2 (solute carrier family 4 member 2)
- UVSSA (UV stimulated scaffold protein A)
- RSF1 (remodeling and spacing factor 1)
- ZEB1 (zinc finger E-box binding homeobox 1)
- NUP98 (nucleoporin 98 and 96 precursor)
- XPC (XPC complex subunit, DNA damage recognition and repair factor)
- SETD1B (SET domain containing 1B, histone lysine methyltransferase)
- EEF1B2 (eukaryotic translation elongation factor 1 beta 2)
- XPO4 (exportin 4)
- MDN1 (midasin AAA ATPase 1)
- TPR (translocated promoter region, nuclear basket protein)
- OSBPL10 (oxysterol binding protein like 10)
- ANK2 (ankyrin 2)
- INTS1 (integrator complex subunit 1)
- CREB1 (cAMP responsive element binding protein 1)
- VCP (valosin containing protein)
- UBR4 (ubiquitin protein ligase E3 component n-recognin 4)
- GPATCH11 (G-patch domain containing 11)
- LAT2 (linker for activation of T cells family member 2)
- NOP2 (NOP2 nucleolar protein)
- ERICH4 (glutamate rich 4)
- RFX3 (regulatory factor X3)
- NEK3 (NIMA related kinase 3)
- FAM174B (family with sequence similarity 174 member B)
- SNN (stannin)
- PRPF3 (pre-mRNA processing factor 3)
- GPAM (glycerol-3-phosphate acyltransferase, mitochondrial)
- TMX4 (thioredoxin related transmembrane protein 4)
- LCP2 (lymphocyte cytosolic protein 2)
- EIF1AD (eukaryotic translation initiation factor 1A domain containing)
